# leukotriene metabolic process (GO:0006691)

Organism: Mus musculus
Source: miEAA, GO Annotations indirect mature

microRNAs (15):
- mmu-miR-203-3p
- mmu-miR-466m-3p
- mmu-miR-124-3p
- mmu-miR-1b-5p
- mmu-miR-3097-5p
- mmu-miR-466b-3p
- mmu-miR-466o-3p
- mmu-miR-425-5p
- mmu-let-7e-5p
- mmu-miR-448-3p
- mmu-miR-466p-3p
- mmu-miR-182-5p
- mmu-miR-27a-3p
- mmu-miR-466f-3p
- mmu-miR-466c-3p
